Organism: Homo sapiens
Source: KEA3, The Kinase Library library
Content: substrates predicted from peptide-array kinase motifs

Predicted substrates (782):
DDX20, GAS2L1, RARG, PRKAG3, MFF, CASKIN2, PPM1H, CHMP1A, CTR9, ZNF462, SHANK1, SYN1, ZNF556, TROAP, ARID1A, ALPK2, MAP4K1, PPP1R9B, ATF1, RECQL4, RBM15, TBC1D25, PCBP1, FOXO3, RTN4,
NIFK, ELFN2, ASXL2, RAB11FIP5, CHD1, GLI2, KIAA1217, TASOR, ARHGAP11A, TMEM163, OSBPL10, HUWE1, PRICKLE2, PALM2AKAP2, TESK2, SNX2, NEO1, KIAA1210, NCK1, TMC5, NAV2, SYNRG, FOXO1, KANSL1, PNPLA6,
SIPA1L2, RRP1B, PNKD, SSB, RBM12B, SAMD4B, FOXP3, RIPK1, PDE11A, PML, SYTL1, MISP, PTPN7, POLR3C, PRAG1, CCDC125, DTL, PPP1R13B, PRRC2B, JPT1, ZBTB21, H2BC3, PYGM, RNF111, SRRM1,
OBSCN, PNPLA7, GJA1, DEPDC5, PELI1, MORC3, LAD1, YJU2B, FCAR, PDAP1, AURKB, EP300, GIT2, BLTP1, AKAP17A, PARG, PROX1, MIDEAS, STX7, GPSM2, NR2C1, FRMD8, MCF2L, CDC25B, ALDH3A2,
SENP7, DCAF1, TFAP2A, GRAMD1B, BRWD1, ATP8A2, ETV1, TRIM7, ANKRD34B, SBSPON, PRKD3, CBARP, CS, TRIT1, MYO1E, INPP5E, RBM17, NELFE, UCK2, PHLDB2, RASGRP2, ZFP91, NHSL3, RMI1, KIF1C,
THRAP3, ZFP90, HNRNPA0, MEPCE, NCKIPSD, DENND4C, LSP1, ATP1B4, MIP, PRKAR1B, SRSF2, NCOR1, KSR2, SRRM2, CRACD, VGLL4, AHNAK, PRPF38B, XPC, SYMPK, SNRK, ABL1, MAD1L1, TMX1, TAF15,
DSP, NUMA1, TBC1D10B, CHERP, TEX2, DOCK1, E2F1, CNP, MAP3K2, FHIP1B, XAF1, MED1, ERRFI1, ZNF687, MPIG6B, ITPR3, FBP1, EXOC2, KCNK3, PPP1R12A, WDR81, LARP1B, NEK4, TKFC, BAD,
RAB25, ARHGEF26, PFKFB2, PFKFB3, RASA4, PLXNA3, RPH3A, MYO5B, TNFRSF11A, VASP, SV2A, BCL2L14, MTFR1, DENND2B, MVD, SIPA1, GRIPAP1, PRR5, C2CD5, PNN, UBASH3B, RICTOR, NHSL2, AMPD2, PSRC1,
SPN, RIPOR2, RALGAPA1, TRIM65, FAM117B, HNRNPA1, EPS8L3, BRD1, NCOA6, PARD3, SPATA2L, NGFR, NCAPH, CASP9, SLC4A1, CRYAB, BAIAP2L2, DPH7, OFD1, PYGO2, PPP1R16B, SP100, UHRF1, USP8, ITPR2,
CEP170, PLS3, OSBPL5, ZFP64, SPATS2L, PCF11, AKAP10, CASR, KANK1, CEP250, ARHGEF17, SRSF12, MTSS1, XPO1, ILDR1, PHF8, BMP2K, SSH1, ATXN2, PPP1R13L, RIPK3, SSH3, TNS2, SLA2, RASD2,
LEMD2, KLC2, DGKZ, SAMD4A, AFAP1L1, ZZZ3, TRA2A, TRAPPC10, HCN4, LYL1, NKRF, MYCBP2, SOX9, CTNND2, RABEP1, ITPRID2, MAP2, HSH2D, MRPL34, NIPBL, RAF1, MCU, SNTA1, CLIP4, TRAF6,
TULP4, KIDINS220, BRCA2, TOP2A, LIMCH1, KIAA1614, KSR1, MYO1C, TASOR2, TAF7, NCAPD3, PHKB, RBM7, TRRAP, PREX1, GRIN2A, ABL2, FAM47A, RRP12, JAKMIP1, RAPGEF6, SYNJ1, IQGAP3, REPS2, PABIR2,
CDK16, DAB2IP, RIN2, ARHGEF12, CDC25C, ISYNA1, SLC20A2, MYOM3, CAMKK1, FBXW7, ATAD3A, HIVEP3, PFKP, EI24, MAGED2, TMEM9B, LRRC41, AGAP2, SRSF3, SOWAHA, HIVEP1, LYST, CDCA5, OSBPL3, PPP2R5C,
MUC16, HIVEP2, RSRC2, RSF1, DSN1, MOCS3, DST, CLASP1, RASSF1, PYGL, CHRM3, IRS2, EPB41L1, KAZN, JPH3, PITPNM3, ZC3H13, ATOSB, CDK18, RARA, BCAS1, CLK4, SNX1, TJP1, EXOC7,
CD22, PAGE2, ZBTB11, RFTN1, MPZ, PARD3B, HECW2, NCOA7, PXK, ZNF622, PLEKHM1, IL16, NSUN5, GIPC1, CABLES2, SPRED2, SYNE1, SLC9A7, ZFYVE9, TSC2, LARP1, TBC1D4, PRKAR2A, NADK, DMWD,
CGNL1, ALDH7A1, MAP3K3, RBM27, CAMSAP3, TNS3, MTCL2, CDKN1A, CNOT12, HRH1, ZSCAN29, EEFSEC, SLC2A4, RTN3, SETD2, MKRN2, LRCH2, STAR, KATNIP, GTF2F1, CRTC3, SENP2, ITPKB, POLR1E, MAGI3,
EHBP1L1, UTP20, ARAP3, PAK5, MLXIPL, DMXL1, UBE2J1, CARMIL2, GTSE1, NUMBL, RABGEF1, MYCT1, PARP8, HPRT1, KCNN2, LBR, SCAMP2, NUMB, PDZD2, FGD5, CDK17, PRKAR2B, NAV3, ABCC1, RPGR,
PRDM2, TH, KLC3, SASH3, ZFC3H1, R3HDM1, KCNK9, ZNF337, NTHL1, IER2, WDR62, ELFN1, BCL2L11, GRIN2B, CHD2, SYNM, ANKS1A, CDCA2, OPRM1, SKIC2, ANKRD33B, CHKB, PFAS, TCAP, PKP1,
TWIST1, EVL, TIAM1, PRKD2, RASA4B, LIMA1, RPL34, TCEA1, CTDSPL2, HCFC2, ANKRD11, DLC1, LPCAT2, CCSAP, ETHE1, ZC3H14, SAXO6, AKNA, DDRGK1, VPS13B, SRC, TRPV1, MAST4, GSK3A, NFATC2,
CDK12, RIN1, FOXO4, CLK1, ALDH1A3, CEP131, CD74, INCENP, KMT2C, SPEG, MARCHF7, NIN, ZFP36L1, KIAA1671, NAV1, SRSF7, PLEKHA3, ASAP2, RND3, ATP2B1, POLA2, PKP2, GPRIN3, LDB3, KCNH2,
PPP2R3A, NR3C1, MLPH, SIPA1L1, TRA2B, LRRC8A, CIT, MYO5A, REM1, RBM12, CDC42EP3, KANK4, HSPB6, AHDC1, SYDE1, APC, REPS1, CEP295, CTNNB1, CPAP, SRMS, CHD4, FASN, FNIP1, TNNI3,
FLNA, TNIK, KCNMA1, ZNF652, REXO4, UVRAG, PKD1, MKNK1, SYNE2, CFTR, KMT2D, WNK4, SACK1E, CALCOCO1, MACF1, SLC45A4, BRF1, ENTREP1, DRD3, COPS6, TOPORS, RALGAPA2, STIMATE, USP40, AFDN,
USP24, SAMSN1, SORBS1, MAP1S, GIGYF2, ALOX5, RCSD1, ABLIM3, PRRC2C, GALNT5, HDAC7, HCN1, MYO1G, NUP98, MRTFA, HDAC4, SRGAP2, REM2, HSPB1, PYGB, IQSEC1, MSN, EPPK1, PLEKHG3, TMEM200A,
MTSS2, LRPAP1, PLEKHA1, SCLT1, ABLIM1, SRSF10, CEP135, LMOD1, NFIX, CCDC6, WDFY3, DAP3, PCIF1, EPS8L1, DNAJB1, MEFV, PPM1D, ARHGAP29, DCLRE1C, TPCN1, CDC25A, PLCB3, ULK1, RASAL2, ATAD1,
MAST2, MEX3C, IWS1, PDCD4, CLK3, RGS18, EP400, IRF2BP2, BCL9L, ATF7IP, EPB41L4A, PRICKLE3, PHACTR4, REV3L, KMT2A, USP21, GPR183, DOT1L, ACIN1, MIIP, TESPA1, PHC3, ARHGAP32, MTMR14, FOXM1,
LIG3, MICAL3, MPP1, CUX1, MAP3K6, CHD8, ESYT1, LRFN4, MTUS1, ENAH, KIF21A, CORO7, NT5C, CELSR3, STIMATE-MUSTN1, AAK1, ANKRD34A, CEP170B, ABR, ZNF106, SIK2, IRF2BPL, SORBS2, AKAP13, IRS4,
RASAL3, CCDC80, MS4A1, PACSIN2, PCDH7, STK11IP, MBP, SCAF1, BTAF1, CACNA1H, ABI1, EEF1G, RHBDF1, SALL3, ATRX, CDK13, PLEKHA6, SACK1G, PHF3, COBLL1, SHANK3, TMEM217, EHBP1, TP63, CHN2,
HNRNPL, SECISBP2L, BEGAIN, GLI1, PHACTR2, CTNND1, DLG5, GIGYF1, EPS8, ARX, PPP2R5D, PTPDC1, PLEKHA2, RHBDF2, FGFR4, TP53BP2, GANAB, DNAJC8, DONSON, BAG2, DOCK9, RAB44, SYNGAP1, PRKD1, SVIL,
RBM34, RSBN1, DLGAP4, ERBIN, KRT19, PLEC, TRIM33, OGT, FAM53C, ATXN1, PWP1, KCNQ1, HNRNPA3, GPR174, NFKB2, GPR161, GRIN1, MINDY4, NSMCE4A, RIMS1, TRPM7, HNRNPA1L2, RPS6, CEP89, OSBPL11,
ANLN, MAP3K5, SUPT16H, SASH1, TNRC18, PPP1R3D, SMCHD1, CECR2, PHLPP2, CTDP1, GAK, FRMPD3, CLVS2, SYNPO2L, PTK2, LMO7, ARHGEF2, LYAR, DISP2, PPME1, PRRG4, KIF23, RUBCN, FRS2, SON,
ZNF395, PROSER2, IFT54, EPS8L2, MED24, PBRM1, ABCC3, CBX4, HECTD1, TBC1D9B, DFFA, HSD17B11, BSN, TMEM131, CTCF, FERMT3, PTGER4, GOLGA5, ARHGAP9, ARHGAP21, HMGN1, UBR5, DIXDC1, PIK3R5, PTPN9,
SUCO, PLK4, RPL27A, BOD1L1, SKP2, UTP18, RREB1

Kinase: MAPKAPK3 (MAPK activated protein kinase 3)
